microRNA set: NONMMUG007494
Species: Mus musculus
Database: miEAA, NPInter precursor

microRNAs (7):
mmu-mir-29a, mmu-mir-125a, mmu-mir-23b, mmu-mir-302a, mmu-mir-23a, mmu-mir-125b-1, mmu-mir-455
